Organism: Schizosaccharomyces pombe
Source: PomBase single-locus phenotype annotations

Genes whose perturbation gives this phenotype (4):
- ghs2 (glucosidase): ghs2-E419A (amino_acid_mutation, Not assayed or wild type, cell growth assay) PMID:42786154
- pck2 (protein kinase C Pck2): pck2+ (wild_type, Overexpression, Substance quantification) PMID:10504305
- rho1 (Rho family GTPase Rho1): rho1-G15V (amino_acid_mutation, Overexpression, Substance quantification) PMID:8887550
- yam8 (plasma membrane stretch-activated calcium ion channel Yam8): ehs1-1 (amino_acid_mutation, Not assayed or wild type, Enzyme assay data) PMID:11016847

Further genes annotated to more specific terms (8):
rgf3, css1, exo70, exg2, arp3, kin1, bgs3, cwh43

Phenotype: increased beta-glucan level
A cell phenotype observed in the vegetative growth phase of the life cycle in which the amount of beta-D-glucan measured in the cell is greater than normal.
Identifier: FYPO:0001194
Synonyms: increased beta-D-glucan level; increased beta-glucan level during vegetative growth; increased cellular beta-glucan level
Parent terms: is a increased polysaccharide level during vegetative growth
Child terms with annotated genes: increased cell wall beta-glucan level (5); increased (1->3)-beta-D-glucan level (6)
